Structure: cardiac ventricle
Species: Danio rerio
Database: Alliance of Genome Resources curated wild-type expression
Description: Cavitated compound organ that receives blood flow from the atrium and delivers blood to the body via the aorta. Valves are present to direct flow. There are only two chambers present in the fish heart.
Identifier: ZFA:0000009
Synonyms: ventricle
Parent terms: is a anatomical entity; is a cavitated compound organ; part of heart
Child terms with annotated genes: ventricular endocardium (7); ventricular epicardium (7); ventricular myocardium (22); atrioventricular valve (8)
Aspect: zebrafish anatomy

Genes expressed here (227):
- abraa: (Hatching:Long-pec, RNA in situ) PMID:22815879
- acaa2: (Adult, mass spec) PMID:32648304; (Juvenile:Days 30-44, mass spec) PMID:32648304
- acads: (Juvenile:Days 30-44, mass spec) PMID:32648304; (Adult, mass spec) PMID:32648304
- acot11b: (Juvenile:Days 30-44, mass spec) PMID:32648304; (Adult, mass spec) PMID:32648304
- acsl1b: (Adult, mass spec) PMID:32648304; (Juvenile:Days 30-44, mass spec) PMID:32648304
- acsl4a: (Adult, mass spec) PMID:32648304; (Juvenile:Days 30-44, mass spec) PMID:32648304
- actc1a: (Hatching:Long-pec, RNA in situ) PMID:22751927
- actc1b: (Adult, RT-PCR) PMID:36613558
- adgrg6: (Hatching:Long-pec, RNA in situ) PMID:24082093
- agap1: (Adult, RNA in situ) PMID:26815362; (Adult, RT-PCR) PMID:26815362
- akap13b: (Adult, RNA in situ) PMID:26815362; (Adult, RT-PCR) PMID:26815362
- alcama: (Hatching:Long-pec, immunohistochemistry) PMID:18174465
- aldh1a2 (aldehyde dehydrogenase 1 family, member A2): (Juvenile:Days 30-44, RNA in situ) PMID:23791730
- apbb1ip: (Hatching:Long-pec, RNA in situ) PMID:30635353
- atp1b2b: (Larval:Protruding-mouth, RNA in situ) PMID:18799547
- atp2a2a: (Hatching:Long-pec, RNA in situ) PMID:16314583; (Hatching:Long-pec, RNA in situ) PMID:16314582; 1 more
- atp2a2b: (Adult, RT-PCR) PMID:36613558
- bco2l: (Hatching:Long-pec, RNA in situ) PMID:22764054
- bmp10: (Hatching:Long-pec, RNA in situ) PMID:23863480
- bmp4: (Hatching:Long-pec, RNA in situ) PMID:26797277; (Hatching:Long-pec, RNA in situ) PMID:19158954; 1 more
- cacna1aa: (Adult, RT-PCR) PMID:29739832
- cacna1ab (calcium voltage-gated channel subunit alpha1 Ab): (Adult, RT-PCR) PMID:29739832
- cacna1ba (calcium voltage-gated channel subunit alpha1 Ba): (Adult, RT-PCR) PMID:29739832
- cacna1bb: (Adult, RT-PCR) PMID:29739832
- cacna1c: (Adult, RT-PCR) PMID:29739832
- cacna1da: (Adult, RT-PCR) PMID:29739832
- cacna1db: (Adult, RT-PCR) PMID:29739832
- cacna1ea: (Adult, RT-PCR) PMID:29739832
- cacna1eb: (Adult, RT-PCR) PMID:29739832
- cacna1fa: (Adult, RT-PCR) PMID:29739832
- cacna1fb: (Adult, RT-PCR) PMID:29739832
- cacna1g: (Adult, RT-PCR) PMID:29739832
- cacna1ha: (Adult, RT-PCR) PMID:29739832
- cacna1hb: (Adult, RT-PCR) PMID:29739832
- cacna1ia: (Adult, RT-PCR) PMID:29739832
- cacna1ib: (Adult, RT-PCR) PMID:29739832
- cacna1sa: (Adult, RT-PCR) PMID:29739832
- cacna1sb (calcium voltage-gated channel subunit alpha1 Sb): (Adult, RT-PCR) PMID:29739832
- camk2b2: (Hatching:Long-pec, RNA in situ) PMID:19345202
- cav1 (caveolin 1): (Larval:Day 6, RNA in situ) PMID:17550965
- cdh2: (Hatching:Pec-fin, immunohistochemistry) PMID:16719917
- cmlc1: (Hatching:Long-pec, RNA in situ) PMID:19168438; (Hatching:Long-pec, RNA in situ) PMID:18343897; 1 more
- cpt1ab: (Adult, mass spec) PMID:32648304; (Juvenile:Days 30-44, mass spec) PMID:32648304
- cpt2 (carnitine palmitoyltransferase 2): (Adult, mass spec) PMID:32648304; (Juvenile:Days 30-44, mass spec) PMID:32648304
- crata: (Juvenile:Days 30-44, mass spec) PMID:32648304; (Adult, mass spec) PMID:32648304
- csrp3: (Hatching:Long-pec, RNA in situ) PMID:30826063; (Hatching:Long-pec, RNA in situ) PMID:29400650; 5 more
- ctsba: (Adult, RT-PCR) PMID:28242613
- ctss2.1: (Adult, RT-PCR) PMID:28242613
- cxcl8a (C-X-C motif chemokine ligand 8a): (Adult, RT-PCR) PMID:36613558
- cxxc5a: (Hatching:Long-pec, RNA in situ) PMID:27077543
- decr1: (Adult, mass spec) PMID:32648304; (Juvenile:Days 30-44, mass spec) PMID:32648304
- dpf3: (Larval:Protruding-mouth, RNA in situ) PMID:18765789
- dre-mir-138: (Larval:Protruding-mouth, RNA in situ) PMID:19004786
- dre-mir-143-1: (Larval:Day 5, RNA in situ) PMID:20460367; (Hatching:Long-pec, RNA in situ) PMID:20460367; 1 more
- echs1: (Adult, mass spec) PMID:32648304; (Juvenile:Days 30-44, mass spec) PMID:32648304
- elna (elastin a): (Larval:Protruding-mouth, immunohistochemistry) PMID:22750409
- eno2: (Adult, RT-PCR) PMID:32648304
- etfa: (Juvenile:Days 30-44, mass spec) PMID:32648304; (Adult, mass spec) PMID:32648304
- etfb: (Juvenile:Days 30-44, mass spec) PMID:32648304; (Adult, mass spec) PMID:32648304
- eya4: (Adult, RNA in situ) PMID:15735644
- fhl1a: (Hatching:Long-pec, RNA in situ) PMID:23438903
- foxh1: (Hatching:Pec-fin, RNA in situ) PMID:23892003
- fxr1: (Larval:Protruding-mouth, immunohistochemistry) PMID:19648401
- gja1b: (Larval:Day 5, immunohistochemistry) PMID:26403541; (Hatching:Pec-fin, RNA in situ) PMID:15895415
- gja3 (gap junction protein, alpha 3): (Larval:Protruding-mouth, RNA in situ) PMID:20675583; (Hatching:Long-pec, RNA in situ) PMID:20675583
- gja5a: (Adult, RNA in situ) PMID:14704230
- gpia: (Adult, RT-PCR) PMID:32648304
- gpib: (Adult, RT-PCR) PMID:32648304
- hadhaa: (Adult, mass spec) PMID:32648304; (Juvenile:Days 30-44, mass spec) PMID:32648304
- hadhb: (Adult, mass spec) PMID:32648304; (Juvenile:Days 30-44, mass spec) PMID:32648304
- heg1: (Larval:Protruding-mouth, RNA in situ) PMID:28242613
- hey2: (Hatching:Long-pec, RNA in situ) PMID:17715064
- hk1: (Adult, RT-PCR) PMID:32648304
- hmgn1b: (Hatching:Long-pec, RNA in situ) PMID:28455512
- hmox1a: (Larval:Day 4, immunohistochemistry) PMID:26994186
- hnf1ba: (Hatching:Long-pec, RNA in situ) PMID:18479184
- hspb1: (Hatching:Long-pec, RNA in situ) PMID:18161059
- hspb12 (heat shock protein, alpha-crystallin-related, b12): (Hatching:Long-pec, RNA in situ) PMID:18161059
- hspb7: (Hatching:Long-pec, RNA in situ) PMID:18161059
- hspb9l: (Adult, RT-PCR) PMID:26815362; (Hatching:Pec-fin, RNA in situ) PMID:29400650; 2 more
- hyal2a (hyaluronidase 2a): (Adult, RT-PCR) PMID:28242613
- icam3: (Hatching:Long-pec, RNA in situ) PMID:29777134; (Larval:Protruding-mouth, RNA in situ) PMID:29777134
- il11b (interleukin 11b): (Adult, RT-PCR) PMID:36613558
- il1b: (Adult, RT-PCR) PMID:36613558
- il6 (interleukin 6 (interferon, beta 2)): (Adult, RT-PCR) PMID:36613558
- iqgap2 (IQ motif containing GTPase activating protein 2): (Hatching:Long-pec, RNA in situ) PMID:36574072
- irx1a: (Adult, RNA in situ) PMID:26815362; (Hatching:Long-pec, RNA in situ) PMID:15497138; 1 more
- itga3b: (Hatching:Pec-fin, immunohistochemistry) PMID:35121232; (Larval:Day 4, immunohistochemistry) PMID:35121232; 4 more
- itga5: (Hatching:Long-pec, RNA in situ) PMID:30635353
- itgb1b: (Hatching:Long-pec, RNA in situ) PMID:30635353
- kcne1: (Adult, RNA in situ) PMID:30116893
- kcnj12a: (Adult, RT-PCR) PMID:25991088
- kcnj12b: (Adult, RT-PCR) PMID:25991088
- kcnj14: (Adult, RT-PCR) PMID:25991088
- kcnj2a (potassium inwardly rectifying channel subfamily J member 2a): (Adult, RT-PCR) PMID:25991088
- kcnj2b (potassium inwardly rectifying channel subfamily J member 2b): (Adult, RT-PCR) PMID:25991088
- kcnj3a: (Adult, RT-PCR) PMID:29412518
- kcnj4: (Adult, RT-PCR) PMID:25991088
- kcnj5: (Adult, RT-PCR) PMID:29412518
- kcnk3a: (Adult, RT-PCR) PMID:29412518
- kcnk9: (Adult, RT-PCR) PMID:29412518
- kcnn1b (potassium calcium-activated channel subfamily N member 1b): (Adult, RT-PCR) PMID:29412518
- kcnn2: (Adult, RT-PCR) PMID:29412518
- kcnn3: (Adult, RT-PCR) PMID:29412518
- kcnq1.1: (Adult, RNA in situ) PMID:30116893
- kctd10: (Hatching:Long-pec, RNA in situ) PMID:24430697
- kdrl: (Hatching:Long-pec, RNA in situ) PMID:35986301
- klf2a: (Larval:Protruding-mouth, RNA in situ) PMID:28242613
- klhl24a: (Larval:Protruding-mouth, RNA in situ) PMID:30715372
- lama4: (Hatching:Long-pec, RNA in situ) PMID:34568948
- lama5: (Hatching:Long-pec, RNA in situ) PMID:34568948
- lamb1a: (Hatching:Long-pec, RNA in situ) PMID:34568948
- lamb2 (laminin subunit beta 2): (Hatching:Long-pec, RNA in situ) PMID:34568948
- lamc1: (Hatching:Long-pec, RNA in situ) PMID:34568948
- lcp1: (Adult, immunohistochemistry) PMID:31566660
- ldb3a: (Adult, RNA in situ) PMID:26815362; (Adult, RT-PCR) PMID:26815362
- lmcd1 (LIM and cysteine rich domains 1): (Larval:Protruding-mouth, RNA in situ) PMID:26301497
- lmod2b: (Larval:Protruding-mouth, RNA in situ) PMID:42428299; (Hatching:Long-pec, RNA in situ) PMID:42428299
- lrrc10: (Hatching:Long-pec, RNA in situ) PMID:17601532
- map2k1: (Adult, RNA in situ) PMID:28353145
- map2k2a: (Adult, RNA in situ) PMID:28353145
- mapk1 (mitogen-activated protein kinase 1): (Adult, RNA in situ) PMID:28353145
- mapk3: (Adult, RNA in situ) PMID:28353145
- mapk8a: (Hatching:Long-pec, RNA in situ) PMID:32421721
- mapk8b: (Hatching:Long-pec, RNA in situ) PMID:32421721
- mb: (Larval:Protruding-mouth, RNA in situ) PMID:29400650; (Hatching:Pec-fin, RNA in situ) PMID:29400650; 1 more
- mef2ca: (Hatching:Long-pec, RNA in situ) PMID:22113051
- metrn: (Larval:Day 4, RNA in situ) PMID:34793438; (Larval:Day 6, RNA in situ) PMID:34793438; 1 more
- mlycd: (Juvenile:Days 30-44, mass spec) PMID:32648304; (Adult, mass spec) PMID:32648304
- mmp13a.1: (Adult, RT-PCR) PMID:29367534
- mmp14a: (Adult, RT-PCR) PMID:29367534
- mmp14b (matrix metallopeptidase 14b (membrane-inserted)): (Adult, RT-PCR) PMID:29367534
- mmp2: (Adult, RT-PCR) PMID:29367534
- mmp9: (Adult, RT-PCR) PMID:29367534; (Adult, RT-PCR) PMID:28242613
- mybpc3: (Larval:Protruding-mouth, RNA in situ) PMID:24047589; (Adult, RT-PCR) PMID:36613558; 1 more
- myh6: (Juvenile:Days 30-44, RT-PCR) PMID:41488008; (Hatching:Long-pec, RNA in situ) PMID:22814753; 1 more
- myh7 (myosin heavy chain 7): (Pharyngula:High-pec, RNA in situ) PMID:19607825; (Hatching:Long-pec, RNA in situ) PMID:30444277; 67 more
- myh7ba: (Adult, RT-PCR) PMID:25583992
- myh7bb: (Adult, RT-PCR) PMID:25583992
- myh7l: (Hatching:Long-pec, RNA in situ) PMID:25010986; (Adult, RT-PCR) PMID:26815362; 3 more
- myl2b: (Hatching:Long-pec, RNA in situ) PMID:18343897
- myl7 (myosin, light chain 7, regulatory): (Larval:Day 5, RNA in situ) PMID:16809551; (Larval:Day 5, RNA in situ) PMID:35098309; 47 more
- mylk3: (Hatching:Long-pec, RNA in situ) PMID:17885681
- ndrg4: (Larval:Protruding-mouth, RNA in situ) PMID:18407257; (Hatching:Long-pec, RNA in situ) PMID:21448936; 1 more
- nexn: (Larval:Protruding-mouth, immunohistochemistry) PMID:19881492
- nfatc1: (Hatching:Long-pec, RNA in situ) PMID:32628938
- nfkb2: (Adult, RT-PCR) PMID:36613558
- nkx2-5: (Hatching:Long-pec, RNA in situ) PMID:22113051; (Hatching:Long-pec, RNA in situ) PMID:26924789; 3 more
- notch1b: (Hatching:Long-pec, RNA in situ) PMID:23972986; (Hatching:Long-pec, RNA in situ) PMID:30919514
- nppa: (Juvenile:Days 30-44, RNA in situ) PMID:23791730; (Hatching:Long-pec, RNA in situ) PMID:30444277; 33 more
- nppb: (Larval:Protruding-mouth, RNA in situ) PMID:22198505; (Larval:Protruding-mouth, RNA in situ) PMID:24353062; 3 more
- nucleolin: (Hatching:Long-pec, RNA in situ) PMID:24077883
- ogg1: (Hatching:Pec-fin, RNA in situ) PMID:23892003
- pdk2b: (Adult, RT-PCR) PMID:32648304
- pdk3a: (Adult, RT-PCR) PMID:32648304
- pdk3b: (Adult, RT-PCR) PMID:32648304
- pdk4: (Adult, RT-PCR) PMID:32648304
- pfkpa: (Adult, RT-PCR) PMID:32648304
- pgam1a: (Adult, RT-PCR) PMID:32648304
- pgam1b: (Adult, RT-PCR) PMID:32648304
- pgk1: (Adult, RT-PCR) PMID:32648304
- pkma: (Adult, RT-PCR) PMID:32648304
- pkmb: (Adult, RT-PCR) PMID:32648304
- plekha7a: (Larval:Protruding-mouth, RNA in situ) PMID:21628396
- popdc2 (popeye domain cAMP effector 2): (Larval:Protruding-mouth, RNA in situ) PMID:22290329; (Hatching:Long-pec, RNA in situ) PMID:22290329
- pou6f1: (Larval:Protruding-mouth, RNA in situ) PMID:30444277; (Hatching:Long-pec, RNA in situ) PMID:30444277
- prss23: (Hatching:Long-pec, RNA in situ) PMID:23213106
- pth2 (parathyroid hormone 2): (Hatching:Long-pec, RNA in situ) PMID:21880859
- rbm24a: (Hatching:Long-pec, RNA in situ) PMID:22011202
- rbm24b: (Hatching:Long-pec, RNA in situ) PMID:22011202
- rbpms2a: (Hatching:Long-pec, RNA in situ) PMID:36367103
- rbpms2b: (Hatching:Long-pec, RNA in situ) PMID:36367103
- rcan1a: (Hatching:Long-pec, RNA in situ) PMID:29400650; (Larval:Protruding-mouth, RNA in situ) PMID:29400650; 1 more
- rnasel1: (Adult, RNA in situ) PMID:18852033
- scn12aa: (Adult, RT-PCR) PMID:29655910; (Larval:Day 4, RNA in situ) PMID:20339120; 1 more
- scn1ba: (Adult, RT-PCR) PMID:17623065
- scn1laa: (Adult, RT-PCR) PMID:29655910
- scn1lab: (Adult, RT-PCR) PMID:29655910
- scn2b: (Adult, RT-PCR) PMID:17623065
- scn3b: (Adult, RT-PCR) PMID:17623065
- scn4aa: (Adult, RT-PCR) PMID:29655910
- scn4ab: (Adult, RT-PCR) PMID:29655910
- scn4ba: (Adult, RT-PCR) PMID:17623065
- scn4bb: (Adult, RT-PCR) PMID:17623065
- scn5lab: (Hatching:Long-pec, RNA in situ) PMID:20339120; (Larval:Day 4, RNA in situ) PMID:20339120; 2 more
- scn8aa: (Adult, RT-PCR) PMID:29655910
- scn8ab: (Adult, RT-PCR) PMID:29655910
- sema3fb: (Hatching:Long-pec, RNA in situ) PMID:35986301
- septin15: (Larval:Day 4, immunohistochemistry) PMID:28341635; (Hatching:Long-pec, immunohistochemistry) PMID:28341635
- sgpl1: (Adult, RT-PCR) PMID:28242613
- si:ch211-156b7.4: (Hatching:Long-pec, RNA in situ) PMID:28455512
- si:ch211-265g21.1: (Hatching:Long-pec, RNA in situ) PMID:28455512
- slc25a20: (Adult, mass spec) PMID:32648304; (Juvenile:Days 30-44, mass spec) PMID:32648304
- slc2a1a: (Adult, RT-PCR) PMID:32648304
- slc2a1b: (Adult, RT-PCR) PMID:32648304
- slc6a6b: (Pharyngula:High-pec, RNA in situ) PMID:18407297
- slc8a1a: (Hatching:Long-pec, RNA in situ) PMID:18682574
- smpx: (Larval:Protruding-mouth, RNA in situ) PMID:32197943; (Hatching:Long-pec, RNA in situ) PMID:32197943
- smyd1b: (Hatching:Long-pec, RNA in situ) PMID:21852424
- smyd4 (SET and MYND domain containing 4): (Hatching:Long-pec, RNA in situ) PMID:30110327
- strip1: (Hatching:Long-pec, RNA in situ) PMID:25010986
- synpo2lb: (Hatching:Long-pec, RNA in situ) PMID:20215401
- tbx1: (Hatching:Long-pec, RNA in situ) PMID:23533583; (Hatching:Long-pec, RNA in situ) PMID:16323078; 1 more
- tbx18: (Larval:Day 4, RNA in situ) PMID:12175500; (Larval:Protruding-mouth, RNA in situ) PMID:12175500; 2 more
- tbx20: (Hatching:Long-pec, RNA in situ) PMID:22113051; (Hatching:Long-pec, RNA in situ) PMID:19158954; 1 more
- tbx2a: (Hatching:Long-pec, RNA in situ) PMID:23533583
- tbx3b: (Hatching:Long-pec, RNA in situ) PMID:23533583
- tbx5a: (Hatching:Pec-fin, RNA in situ) PMID:19925885; (Hatching:Long-pec, RNA in situ) PMID:19158954; 9 more
- tbx5b: (Hatching:Pec-fin, RNA in situ) PMID:19925885; (Larval:Day 4, RNA in situ) PMID:19925885; 3 more
- tln1: (Hatching:Long-pec, RNA in situ) PMID:30635353
- tnfa: (Adult, RT-PCR) PMID:36613558
- tnfrsf9a: (Adult, RT-PCR) PMID:28242613
- tnnc1a: (Adult, RT-PCR) PMID:23881286; (Hatching:Long-pec, RNA in situ) PMID:20925115
- tnnc1b: (Adult, RT-PCR) PMID:23881286
- tnni1b: (Hatching:Long-pec, RNA in situ) PMID:19602390; (Larval:Protruding-mouth, RNA in situ) PMID:19602390; 1 more
- tnnt2a: (Adult, RNA in situ) PMID:33924051; (Adult, RT-PCR) PMID:36613558
- tpm4b: (Adult, RT-PCR) PMID:36613558
- trpc6a: (Larval:Day 5, RNA in situ) PMID:24038627
- trpv4: (Larval:Protruding-mouth, RNA in situ) PMID:17161658
- ttn.2: (Hatching:Long-pec, RNA in situ) PMID:18343897
- tut4: (Adult, RNA in situ) PMID:26815362; (Adult, RT-PCR) PMID:26815362
- unc45b: (Pharyngula:High-pec, RNA in situ) PMID:17189627
- vapb: (Larval:Protruding-mouth, immunohistochemistry) PMID:29879376
- vclb: (Hatching:Long-pec, RNA in situ) PMID:30635353
- vdra: (Larval:Protruding-mouth, RNA in situ) PMID:20236534
- vegfc: (Adult, RT-PCR) PMID:35264012
- wnt11: (Hatching:Long-pec, RNA in situ) PMID:23533583

Further genes annotated to more specific terms (22):
- add3a (adducin 3 (gamma) a)
- bmp10l (bone morphogenetic protein 10, like)
- cdh5 (cadherin 5)
- cemip2 (cell migration inducing hyaluronidase 2)
- crip2 (cysteine rich protein 2)
- esama (endothelial cell adhesion molecule a)
- gata5 (GATA binding protein 5)
- hapln1a (hyaluronan and proteoglycan link protein 1a)
- hspa5 (heat shock protein family A (Hsp70) member 5)
- itgav (integrin subunit alpha V)
- itgb3b (integrin subunit beta 3b)
- mir23a-1 (microRNA 23a-1)
- nrp1a (neuropilin 1a)
- nrp2b (neuropilin 2b)
- pkd2 (polycystic kidney disease 2)
- plcg1 (phospholipase C, gamma 1)
- sgo1 (shugoshin 1)
- tbx2b (T-box transcription factor 2b)
- tcf21 (transcription factor 21)
- vcana (versican a)
- wnt2bb (wingless-type MMTV integration site family, member 2Bb)
- wnt9b (wingless-type MMTV integration site family, member 9B)
